Gene set: LATS2 human kinase ARCHS4 coexpression
Species: Homo sapiens
Database: Enrichr library ARCHS4 Kinases Coexp
Set type: genes whose expression correlates most with the named gene across public RNA-seq samples
Resource: http://amp.pharm.mssm.edu/archs4

Genes (299):
ABCA17P, ABCC1, ABL1, AC007875.2, AC136352.3, ACTN1, ACTN4, ACTR2, ADAM9, ADAMTS1, ADAMTS2, ADGRA2, ADM, AFF4, AKAP1, AMOTL2, ANKIB1, ANKRD28, ANO6, ANXA5, AP1S2, APPL1, ARHGAP10, ARHGEF17, ATF2,
ATP13A3, ATP6V1C1, ATXN1L, BACH1, BCAR1, BMP1, BTBD7, CALD1, CALU, CAPN2, CAV1, CAVIN1, CBX2, CCDC80, CCN1, CCN2, CD248, CDC42SE2, CDH11, CDK17, CDV3, CITED2, CKAP4, CLIC4, CNOT12,
COL12A1, COL1A1, COL4A2, COL5A1, COL5A2, COL6A1, COL6A2, COL8A1, CREB3L1, CRIM1, CRTAP, CSRNP1, CTD-2319I12.10, CUL3, CYBRD1, CYFIP1, CYTH3, DAB2, DAPK3, DCK, DDR2, DLAT, DLC1, DLST, DNAJC13,
DRAM1, DRG2, ECE1, EDN1, EFEMP2, EHD2, EMILIN1, EMP1, EPAS1, ERLEC1, ETF1, ETV3, EVC, EXT1, FAM30B, FAM30C, FAM50B, FBLN5, FBN1, FERMT2, FKBP10, FLII, FLNA, FLNC, FN1,
FNDC3B, FOSL2, FRMD6, FSTL1, GALNTL5, GAS6, GBE1, GNA13, GNAI1, GNG12, GPR176, GPX8, GREM1, HBEGF, HDLBP, HEG1, HIF1A, HMGN1, HSPG2, IGFBP4, IGFBP7, IL1R1, IL6ST, INHBA, IPO7,
ITGA5, ITGAV, ITGB1, ITGB5, ITPRIP, JCAD, JDP2, KANK2, KIF13A, KIRREL1, LAMA4, LAMB1, LAMB2, LAMC1, LAMP1, LASP1, LDAH, LIMA1, LOX, LOXL1, LOXL2, LRP1, LRRC32, LRRC8C, LTBP1,
LTBP2, LUZP1, LZTS2, MAFG, MAP4K5, MAPKAPK2, MARVELD1, MCL1, MED13L, METRNL, MFGE8, MGAT4A, MMP14, MMP2, MRC2, MRGPRF, MRM2, MRPL44, MXRA8, MYADM, MYH9, MYL9, MYO1C, MYOF, NAA35,
NDST1, NEK7, NIBAN2, NID1, NID2, NOTCH2, NPM1P19, NPM1P39, NTN4, OSMR, PABIR2, PABPC1L, PAK2, PALM2AKAP2, PARVA, PCM1, PCOLCE, PCYT1A, PDGFB, PDGFRB, PEAR1, PECAM1, PIEZO1, PITRM1, PKD2,
PLA2G15, PLXND1, POFUT2, POLR2A, PPP2R5A, PTK7, PTPN14, PTX3, PVR, PXDC1, PXDN, QSOX1, RAB11FIP5, RAD23B, RAI14, RBMS1, RCN3, RECK, RHBDF1, RHOB, RIOX2, RNF169, ROBO4, RP11-1305N21.3, RP11-1O7.1,
RP11-248C1.3, RP11-56M3.1, RP11-57C19.2, RP11-730A19.9, RRAGC, RRAS, RRBP1, RUNX2, RYK, SAMD4A, SASH1, SCARF2, SELENON, SERPINH1, SH3BP4, SH3D19, SH3PXD2A, SHC1, SLC12A4, SLC12A6, SLC30A9, SLC38A2, SLK, SMAD3, SMIM15,
SMIM3, SMIM5, SPARC, SPAST, STAMBPL1, SUPT6H, SYDE1, TAGLN, TBC1D2B, TEAD1, TEAD3, TFE3, TGFBR2, THBS1, TIMP2, TLN1, TNFRSF10B, TNFRSF10D, TNS3, TOPORS, TPM2, TPM4, TPP1, TPT1P10, TRAM2,
TRIM13, TRIM22, TRIP12, TUBB6, TWIST2, TWSG1, UBLCP1, UBP1, VASN, VCL, VEGFC, VPS13C, WASHC2A, WASHC5, WDR1, WHR1, WWC2, YAP1, ZBTB35, ZDHHC7, ZFP3, ZFP91, ZNF469, ZYX
